GO term: NuA3a histone acetyltransferase complex
Species: Aspergillus nidulans FGSC A4
Database: Gene Ontology annotations
Description: A NuA3 complex that catalyzes the acetylation of Histone H3. In S. cerevisiae, this complex consists of Eaf6p, Nto1p, Sas3p, Taf14p, Yng1p and associates with H3K4me3 using Yng1p.
Identifier: GO:1990467
Parent terms: is a NuA3 histone acetyltransferase complex
Aspect: cellular component
Evidence codes: IBA biological aspect of ancestor

Genes annotated directly (1):
- ANIA_05640 (protein nmy1): part of, IBA
